Disease: Galloway-Mowat syndrome 8
Species: Saccharomyces cerevisiae S288C
Database: Alliance of Genome Resources disease annotations
Description: A Galloway-Mowat syndrome characterized by impaired psychomotor development, poor overall growth with microcephaly, and early-onset progressive nephrotic syndrome associated with focal segmental glomerulosclerosis on renal biopsy that has material basis in homozygous mutation in the NUP133 gene on chromosome 1q42.
Identifier: DOID:0061291
Synonyms: GAMOS8
Parent terms: is a autosomal recessive disease; is a Galloway-Mowat syndrome
Evidence codes: IEA electronic annotation

Associated genes (1):
- NUP133 (Nup133p): implicated via orthology, IEA based on NUP133 (Hsa)
